GO term: negative regulation of chlorophyll catabolic process
Species: Arabidopsis thaliana
Database: Gene Ontology annotations
Description: Any process that stops, prevents or reduces the frequency, rate or extent of chlorophyll catabolic process.
Identifier: GO:1903647
Synonyms: down regulation of chlorophyll breakdown; down regulation of chlorophyll catabolic process; down regulation of chlorophyll catabolism; down regulation of chlorophyll degradation; down-regulation of chlorophyll breakdown; down-regulation of chlorophyll catabolic process
Parent terms: is a regulation of chlorophyll catabolic process; is a negative regulation of tetrapyrrole catabolic process
Regulates: negatively regulates chlorophyll catabolic process
Aspect: biological process
Evidence codes: IMP mutant phenotype

Genes annotated directly (1):
- AT4G11910 (STAY-GREEN-like protein): acts upstream of or within, IMP PMID:24719469
